# DNA endonuclease activity

Organism: Schizosaccharomyces pombe
Source: Gene Ontology annotations
Aspect: molecular function
Evidence codes: IBA biological aspect of ancestor; IDA direct assay; IEA electronic annotation; IMP mutant phenotype; ISS sequence or structural similarity; NAS non-traceable author statement

Catalysis of the cleavage of ester linkages within deoxyribonucleic acid by creating internal breaks.

Genes annotated directly (8):
- rec12 (DNA topoisomerase type II (DSB-forming) Rec12/Spo11): enables, ISS
- slx1 (structure-specific endonuclease catalytic subunit Slx1): enables, IEA
- mlh1 (MutL family protein Mlh1): contributes to, IBA
- pms1 (MutL family mismatch-repair protein Pms1): contributes to, IBA
- pnu1 (endodeoxyribonuclease Pnu1): enables, IMP PMID:6090122; IBA; IEA
- cce1 (cruciform cutting endonuclease Cce1): enables, IBA; IEA
- rad16 (DNA repair endonuclease XPF): enables, IEA
- mre11 (Mre11 nuclease): enables, IEA

Complexes and other annotated entities (2):
- MUS81-EME1 structure-specific endonuclease complex: enables, IDA PMID:17363897
- MRN double-strand break repair complex: enables, NAS PMID:22705791

Further genes annotated to more specific terms (13):
- exo1 (exonuclease I Exo1)
- rad55 (DNA recombination mediator, RecA family ATPase Rad55/Rhp55)
- nth1 (DNA endonuclease III)
- SPOM_SPAC12G12.16C (XP-G family Fen1-like nuclease)
- rad13 (DNA repair nuclease Rad13)
- dna2 (DNA replication endonuclease-helicase Dna2)
- swi10 (DNA repair endonuclease non-catalytic (ERCC1) subunit Swi10)
- fan1 (fanconi-associated nuclease 1)
- mus81 (Holliday junction resolvase subunit Mus81)
- uve1 (endonuclease Uve1)
- apn2 (DNA-(apurinic or apyrimidinic site) lyase APN2)
- eme1 (Holliday junction resolvase subunit Eme1)
- rad2 (FEN-1 endonuclease Rad2)

Identifier: GO:0004520
Synonyms: endodeoxyribonuclease activity
Parent terms: is a endonuclease activity; is a DNA nuclease activity
Child terms with annotated genes: single-stranded DNA endonuclease activity (6); DNA-(apurinic or apyrimidinic site) endonuclease activity (2); DNA endonuclease activity, producing 5'-phosphomonoesters (6); DNA endonuclease activity, producing 3'-phosphomonoesters (5); deoxyribonuclease (pyrimidine dimer) activity (1); flap endonuclease activity (6); double-stranded DNA endonuclease activity (1)
